Compound: Fucicoccin
Species: Homo sapiens
Database: DSigDB
Evidence: text mining of abstracts

Genes named with it (1):
- YWHAG (tyrosine 3-monooxygenase/tryptophan 5-monooxygenase activation protein gamma): PMID 23568668, 24962282, 24408864, 22465041, 23210482, 21454690
